acetyl-CoA C-myristoyltransferase activity
Sus scrofa, Gene Ontology annotations

Catalysis of the reaction: myristoyl-CoA + acetyl-CoA = 3-oxopalmitoyl-CoA + CoA.

Identifier: GO:0050633
Parent terms: is a myristoyltransferase activity
Aspect: molecular function
Evidence codes: IEA electronic annotation

Genes annotated directly (1):
- ACAA1 (acetyl-CoA acyltransferase 1): enables, IEA
